Organism: Mus musculus
Source: miEAA, miRWalk GO mature

microRNAs (8):
- mmu-miR-136-5p
- mmu-miR-149-5p
- mmu-miR-223-3p
- mmu-miR-301b-3p
- mmu-miR-340-5p
- mmu-miR-425-5p
- mmu-miR-758-3p
- mmu-miR-9-5p

microRNA set: GO0032703 negative regulation of interleukin 2 production
